CORL23_LUNG
Homo sapiens, Harmonizome dataset CCLE Cell Line Proteomics

Large Cell Lung Carcinoma cell line (Cancer Cell Line Encyclopedia)

Link: https://depmap.org/portal/cell_line/CORL23_LUNG
Set type: cell line
Association: gene-cell line associations by differential expression of genes across cell lines
Measurement: protein expression by mass spectrometry

Genes (318):
PPIP5K2, ERF, SMARCC2, TPM3, BLOC1S5, ALG13, AZI2, PCSK9, SH3BP5, PANK4, POLA1, PLCB1, LCOR, TXNDC9, PYROXD2, MAT2A, BLVRA, CAPS, TXNDC11, LRIG1, ZNF574, CNRIP1, GSTZ1, GBP1, EIF4E2,
KANK1, RAB31, ARHGAP23, SPAG1, F5, TRABD, DUSP23, SRR, TRO, TMEM120B, UCHL5, HNRNPD, USP32, AGAP3, ITGA3, PLTP, CCDC50, FNBP1L, MAP2, RBSN, ANKRD52, ADAM10, CTU1, RCN2, TNS3,
CXADR, PPP1R12A, RAB4A, OSBP2, CCDC9, SMAD9, ATXN7L3, GTF2IRD1, NBAS, CCT4, NDUFV1, ROS1, TMEM94, GOSR2, PPME1, LRP1B, ACLY, RAB3B, MRPL11, USP6NL, SLC25A24, CLTA, HLA-A, GUF1, RO60,
CHMP4A, PM20D2, DENND4B, MED19, DENND6A, CDC42SE2, SMC5, RELB, ZFTRAF1, TAX1BP1, RBM12, PTBP2, MORC3, CTNND1, L3MBTL2, MANF, MRPS2, TNS2, DNAJC15, ISG20, CEP72, TSPO, NKX2-1, TSKU, POM121,
CHMP5, TWF2, AP3S1, HPCAL4, CORO1B, YAE1, GIT2, UBE2J2, PRKAR1B, ANKMY2, CDC42EP4, TRMT2B, RAD51, SLC16A2, BZW1, RXRG, STK38L, CCNB1, AVL9, PTCD2, FOXP1, DUSP12, ICA1, IL27RA, MYL12A,
GM2A, OTULIN, ALDH5A1, YIF1A, MAOB, MAP1LC3A, PSMG3, SMARCD1, TLR9, AK4, C1orf50, GDF1, TPMT, ATP6V1A, TTC9C, PSMC6, WWOX, MRTO4, ACTMAP, DMAC1, ACADM, WBP2, USF2, CYRIB, GPC1,
ZMAT3, ECE2, SLIRP, GARS1, ABRAXAS2, SYTL5, STT3A, PAXBP1, NPC1L1, MYO1C, MYH10, SERPINB4, PWWP2B, ERGIC2, KIF4A, CCNA2, HGD, XXYLT1, LIX1L, EPHA6, RTN4, PUSL1, E2F3, POFUT1, RECK,
HLA-DRB3, PPP4R3A, IGSF8, WNK1, AGTPBP1, SMARCA4, PACS1, REPIN1, SEC11C, WDR75, RBM10, F13A1, PRPS2, APC, HADHB, TSN, NDC80, NDRG1, RCSD1, RANBP1, HNMT, DNAJC13, PRCP, PIBF1, JPH2,
GPATCH8, ABT1, BRAT1, RSBN1L, CKS1B, HLA-DMB, COL8A1, CENPK, UBAP1, EPB41L1, LPCAT1, RPL24, KBTBD11, SNRNP40, NECTIN2, ZNF318, H2BC1, TAF1B, NAT1, EXOSC10, LIPE, LRATD1, EXOC7, CARD10, TYMS,
WWP1, U2SURP, ACYP1, TAOK2, RMI2, U2AF1, TUBA1C, CFAP100, FMR1, RPS20, ANXA7, FAAP100, CDC25C, GLUL, IVNS1ABP, SAXO6, HSD17B2, DRG1, VTI1A, GNB4, MORF4L1, TSPAN31, PYROXD1, CDC42EP3, CDH6,
NHS, KYNU, S100A4, FASN, DPF3, MTHFD2, NBN, TTC33, MPC2, THBS3, STARD3NL, CAMSAP2, TUFT1, HADHA, RAB14, COPE, MAPRE1, WIPF1, AUH, RNF145, ACTR10, EIF2B2, RHOC, FBXW7, RABEP2,
MICU1, AIMP1, OTX1, BAZ1A, GCLM, LYRM7, SMURF1, SUV39H1, GSPT2, APMAP, CDH1, FKBP9, PMPCA, DENND4A, ELMO2, ZNF608, CHST14, ACOX1, SEPHS1, MAN2A1, ATAD2, ACSF2, RPL22L1, DMD, GNG10,
TANC1, BPNT1, ATG5, RANBP17, PSMB2, RPL3, PKP2, ITGA2B, SPC24, SECISBP2L, NSRP1, ARPC4, RILPL2, ARHGAP26, TMC4, ARVCF, H1-4, FABP6
